# HIC1 (HIC ZBTB transcriptional repressor 1)

Organism: Homo sapiens
Source: TransmiR v3, ChIP-seq

Level 1: binding at a predicted promoter (101):
hsa-mir-1180, hsa-mir-12122, hsa-mir-12133, hsa-mir-12136, hsa-mir-1225, hsa-mir-1229, hsa-mir-1237, hsa-mir-1244-1, hsa-mir-1244-2, hsa-mir-1271, hsa-mir-128-2, hsa-mir-1302-3, hsa-mir-141, hsa-mir-142, hsa-mir-150, hsa-mir-15a, hsa-mir-16-1, hsa-mir-200c, hsa-mir-23a, hsa-mir-24-2, hsa-mir-26b, hsa-mir-27a, hsa-mir-2861, hsa-mir-30c-1, hsa-mir-30e,
hsa-mir-3132, hsa-mir-3155a, hsa-mir-3159, hsa-mir-3162, hsa-mir-3166, hsa-mir-3180-1, hsa-mir-3180-2, hsa-mir-3180-3, hsa-mir-3180-4, hsa-mir-3180-5, hsa-mir-3183, hsa-mir-326, hsa-mir-330, hsa-mir-3613, hsa-mir-3649, hsa-mir-3680-1, hsa-mir-3680-2, hsa-mir-378a, hsa-mir-3934, hsa-mir-3941, hsa-mir-3960, hsa-mir-4260, hsa-mir-4293, hsa-mir-4298, hsa-mir-4304,
hsa-mir-4308, hsa-mir-4425, hsa-mir-4479, hsa-mir-4493, hsa-mir-4496, hsa-mir-4499, hsa-mir-4513, hsa-mir-4515, hsa-mir-4521, hsa-mir-4526, hsa-mir-4632, hsa-mir-4648, hsa-mir-4655, hsa-mir-4666a, hsa-mir-4672, hsa-mir-4687, hsa-mir-4688, hsa-mir-4726, hsa-mir-4734, hsa-mir-4748, hsa-mir-5002, hsa-mir-5004, hsa-mir-5190, hsa-mir-548ac, hsa-mir-548b,
hsa-mir-548o, hsa-mir-551b, hsa-mir-564, hsa-mir-5698, hsa-mir-582, hsa-mir-6083, hsa-mir-612, hsa-mir-626, hsa-mir-636, hsa-mir-638, hsa-mir-6511a-2, hsa-mir-6513, hsa-mir-6516, hsa-mir-671, hsa-mir-6717, hsa-mir-6732, hsa-mir-6770-2, hsa-mir-6787, hsa-mir-6793, hsa-mir-6829, hsa-mir-6862-2, hsa-mir-7109, hsa-mir-7846, hsa-mir-7848, hsa-mir-8089,
hsa-mir-92b

Level 2: binding at a promoter supported by high-throughput data (73):
- hsa-mir-6731
- hsa-mir-33a
- hsa-mir-4480
- hsa-mir-4654
- hsa-mir-183
- hsa-mir-146a
- hsa-mir-6511a-1
- hsa-mir-7706
- hsa-mir-1303
- hsa-mir-6802
- hsa-mir-661
- hsa-let-7i
- hsa-mir-556
- hsa-mir-7847
- hsa-mir-625
- hsa-mir-4742
- hsa-mir-3064
- hsa-mir-5690
- hsa-mir-3153
- hsa-mir-4434
- hsa-mir-1255a
- hsa-mir-1539
- hsa-mir-6511b-2
- hsa-mir-4774
- hsa-mir-4448
- hsa-mir-8055
- hsa-mir-4504
- hsa-mir-96
- hsa-mir-3909
- hsa-mir-4706
- hsa-mir-6759
- hsa-mir-3115
- hsa-mir-4651
- hsa-mir-877
- hsa-mir-6770-3
- hsa-mir-215
- hsa-mir-6783
- hsa-mir-194-1
- hsa-mir-4745
- hsa-mir-593
- hsa-mir-4518
- hsa-mir-8066
- hsa-mir-6866
- hsa-mir-1294
- hsa-mir-6881
- hsa-mir-5687
- hsa-mir-191
- hsa-mir-5697
- hsa-mir-6803
- hsa-mir-342
- hsa-mir-6804
- hsa-mir-5047
- hsa-mir-1908
- hsa-mir-3199-2
- hsa-mir-4639
- hsa-mir-4485
- hsa-mir-425
- hsa-mir-28
- hsa-mir-6770-1
- hsa-mir-4506
- hsa-mir-196a-1
- hsa-mir-3653
- hsa-mir-3142
- hsa-mir-7110
- hsa-mir-6880
- hsa-mir-621
- hsa-mir-3614
- hsa-mir-6511b-1
- hsa-mir-1278
- hsa-mir-182
- hsa-mir-4659a
- hsa-mir-1976
- hsa-mir-6843
